positive regulation of triglyceride transport (GO:1905885)
Homo sapiens, miEAA, GO Annotations indirect mature

microRNAs (51):
hsa-let-7b-5p, hsa-miR-124-3p, hsa-miR-1275, hsa-miR-1343-5p, hsa-miR-181a-5p, hsa-miR-181c-5p, hsa-miR-185-5p, hsa-miR-193a-3p, hsa-miR-193b-3p, hsa-miR-198, hsa-miR-23b-3p, hsa-miR-3127-3p, hsa-miR-3150a-3p, hsa-miR-3175, hsa-miR-328-3p, hsa-miR-3613-3p, hsa-miR-3679-3p, hsa-miR-3714, hsa-miR-3910, hsa-miR-4257, hsa-miR-4306, hsa-miR-4327, hsa-miR-4525, hsa-miR-4644, hsa-miR-4665-5p,
hsa-miR-4723-5p, hsa-miR-4794, hsa-miR-5010-5p, hsa-miR-5011-3p, hsa-miR-506-3p, hsa-miR-515-5p, hsa-miR-519d-5p, hsa-miR-519e-5p, hsa-miR-561-3p, hsa-miR-5695, hsa-miR-5698, hsa-miR-6069, hsa-miR-625-5p, hsa-miR-664a-5p, hsa-miR-6731-5p, hsa-miR-6756-3p, hsa-miR-6763-5p, hsa-miR-6825-5p, hsa-miR-6826-3p, hsa-miR-6847-5p, hsa-miR-6870-5p, hsa-miR-7111-5p, hsa-miR-8085, hsa-miR-874-5p, hsa-miR-939-5p,
hsa-miR-98-5p
